Organism: Homo sapiens
Source: Harmonizome dataset Roadmap Epigenomics Histone Modification Site Profiles (part 2 of 2)
Set type: histone modification site profile
Association: gene-histone modification site profile associations by modification of histone near gene in cell or tissue
Measurement: histone DNA-binding by ChIP-seq

Genes, continued:
FAM234A, ING5, TMBIM4, MAB21L3, BTBD9, EPHA6, HLA-DRB5, SDHAP3, DCTN3, RARG, MAML1, B3GAT1, LTA4H, MYZAP, SALL1, KCNJ8, TRAPPC1, SGTA, DENND2C, CABP1, DMAP1, C1QTNF3, KNOP1, NDN, SPOUT1,
NXPE1, MCM3AP, NOXA1, NRG4, PLK1, CPTP, JOSD2, CDK5R2, TRIM11, GLB1L3, UBAP1, ITSN1, MMS22L, NIBAN2, SHQ1, ADH6, NDUFS8, INPP4B, DYNLL1, RNF141, LSM14B, AFG1L, MED6, GTF3C5, NUMA1,
ARV1, FOXN2, ITPR2, CYYR1, ZNF674, ASCC3, DPY30, CCDC24, MRGPRE, MCOLN3, ZNF767P, SNCAIP, MAF1, GYG2, SUPT20H, DPH6, WDR12, RBM8A, NDUFV3, PRMT3, MPLKIP, TMEM167B, TNFSF9, HERC5, ZNF592,
RADIL, DMGDH, MRPS2, SMG1, STX8, MYNN, SMC6, PI4KA, TACO1, ATP9B, MEIS3P1, NFU1, GPR39, DDX11L2, FAM156A, LOC220729, WDR6, ZNF680, MYBL1, ALX4, ZDHHC15, ZNF878, CACHD1, HSD17B4, SPIRE1,
METAP1, AGBL3, TMSB15A, TMLHE, ALKAL1, TCTA, GALNT3, HAGH, THEM6, ATP5MJ, COL23A1, TBCE, CLVS2, PTH2R, C19orf44, OSTM1, PRKAR1B, KCNK13, TNFRSF10A-DT, GOLGA2, SERHL2, SNX29, SRCAP, NUP210L, INSM2,
WDR27, ACOXL, NPHP3-AS1, IGHMBP2, FBXW4, THNSL1, MAP6D1, COMMD4, ZNF721, PUS3, MIR132, CTSF, SPRY3, EPM2A, LIN52, PFKFB2, HSPA14, PLPPR1, CHAC2, CFAP299, DRAM1, MIR1207, R3HDM1, POLR2D, TTC23,
ATPSCKMT, EDC3, RAVER1, TK1, METTL6, MATK, MYO1E, SLC26A6, DIRAS3, APBA3, NR3C2, LGI3, CR1L, MIR589, MRPS17, ORMDL3, OLA1, FGGY, TMEM80, VWA5B2, TMEM183BP, ERCC3, ARC, OCRL, HSBP1,
APBB2, STARD10, WDFY1, GNAZ, TMEM143, ACAD10, CATSPERE, CECR7, AKR1E2, ZNF385A, UBXN2A, HGF, SNAP23, KCNV1, OPLAH, HCAR1, ZNF883, SLC7A2, NDUFAF6, QARS, CDKL2, PFKM, TP53BP2, MTIF2, MIR3655,
SYF2, GRK3, ATXN2L, FAM120A2P, RPP30, TRMO, ACOT12, CASK, UBE2O, XKR4, NEDD1, RSPH1, MIR30D, NMUR1, KANK4, EIF3K, CIP2A, DIAPH3, LINC00240, DNAJC18, SLC75A1, COQ5, STK32A, LINC03042, SLC38A11,
OSBPL2, RNASEH1, CCDC32, KCNJ6, PTPN23, DCAF1, SUMF1, H2BC5, CRTAP, RBM42, CPVL, KIAA1217, NXF1, MRPL9, ISY1-RAB43, ARFGAP1, RPAP1, CCT5, E2F5, KRT19, CSTF2, PTENP1, MSTO2P, GNAI3, FLT3LG,
TEX9, LOXL1, KLHL20, BCAS2, ALG10, ARL2BP, ATP6V1D, BMAL2, H2AC25, PMS2P4, TNFRSF11B, ZNF76, CORO2A, GOLT1A, ZCCHC14, TMEM25, AIDA, TP53TG1, DDB1, TNFRSF13C, XTBD1, EPS15L1, CPEB1, TSSK6, FRAS1,
PEX3, PEX39, ZNF695, AGO2, RAD51, SEC61A2, ZNF43, NOL9, PRKACB, MMACHC, SYNJ1, ELOVL2, SNX17, PEX26, GARIN5A, CDC123, FAF1, TBC1D19, EPHB6, SMAD9, FLYWCH2, ALOX12, JKAMP, DENND5B, CDC5L,
ST8SIA5, ZFP62, PSMD5, KRT8, SPG21, INVS, COL25A1, SNRPA1, RIC8B, CCDC122, SPRING1, B3GALNT2, ZFP30, VAV3, HMGCLL1, RPRML, ANKRD20A2P, LOC100131347, NDUFA9, BAALC-AS2, RXRG, BROX, DNAI3, ATG10, ZNF30,
MAD2L1, H3C6, ZNF781, ZNF235, FGF13, ZNF747, UBL7, KAZN, CD58, TYROBP, INHBB, CEP19, ZNF385B, CCDC121, PARPBP, SRP54, BICDL1, SYT11, GPATCH8, NQO2, CMTM8, FRMPD1, KRABD4, LRRFIP2, ZNF571,
RBSN, MIR3621, FSTL4, RIPOR2, MPPE1, CLPSL2, MYCL, FN3K, VPS33A, LY86, ABAT, FANCD2, BBS10, METTL25, AMACR, ZFP3, WDR4, VAMP3, MND1, SELPLG, VPS4A, RASSF6, ZNF346, PTPN7, BRPF1,
ZHX1-C8orf76, ZC2HC1A, UQCC3, GAREM2, RAB35, FZD10, TTC39A, LY6E-DT, PTGR2, IFI44, NSL1, LOC100131655, LOC100272217, ALDH16A1, ABL2, ARIH2, POLQ, TUSC3, NUDT12, RHEBL1, TPGS2, TM9SF1, SSNA1, TMEM130, ABT1,
OSBPL6, GLRX5, LOC100132352, ARL5A, PRXL2C, TRIM23, TIRAP, FAM53A, YJEFN3, SLC46A1, HCG4, RASL11A, LIG1, LOC440700, UBR1, BRIX1, CEP43, ZBTB2, RRM2, USP2, RNMT, MIR375, LOC100130950, ZNF345, TMEM204,
CA14, CLTCL1, ZHX2, ARID2, ZNF202, DLL3, CCL15, MIR203A, RFC3, KMT2C, TMEM120A, ATG16L2, MYO7A, PDZD11, DPCD, ZNF788P, FOXI3, EFNB3, MZT2B, BBS4, WAC, TAF1, ZNF25, ZNF445, SCARF2,
ECH1, ELP6, WFDC2, SPTBN5, USE1, SLC16A5, LYAR, CCNB1, MRE11, BMP8B, AKR1B1, AOPEP, METAP1D, PPP1R42, NAALAD2, IRAK4, SKA2, GRAMD1C, RAB17, STK32B, WASHC2C, BOLL, POLR1B, CCDC160, ZBTB37,
GNPAT, GPR75-ASB3, ALS2CL, KIFAP3, TMEM186, PNRC2, TEKT4P2, KIAA0319, FNDC4, NIPAL4, WDR5B, APTX, C4orf36, IDNK, PROK2, LOC100507501, EIF5A2, EXOSC1, XRCC2, APEH, DENND11, ANKRD31, ATP6V1H, SBDSP1, CARD10,
LOC440461, TMEM128, FZD9, ZNF45, ZNF483, ZBTB40, ATAD2B, SCRG1, MLC1, GLRA3, TRAF2, PITRM1, ANKRD40, SUPT4H1, TLR5, PRKAG1, TMEM100, SPATC1, INSYN2A, POLB, PXT1, INGX, SENP2, PNPLA4, UBTD2,
UTP15, AGPAT5, BHMT2, TAPT1, BLVRA, SLC2A4, CCDC15, NPAS1, TTLL9, KDM4C, TMEM170B, TRIM37, RBM11, MBD4, MTFR1L, C18ORF21, TMEM266, PYCARD, ENPP5, DGKG, ZNF23, WNT3, CLYBL, TSNAX, ZNF492,
WDR77, CFAP44, CREG2, MCCC2, INTS11, DBT, FANCB, ZNF18, RSPH4A, RBBP4, RAD21L1, LPCAT4, ZMYND15, SARS2, OGDH, MED1, THNSL2, RPS5, DNM1P46, ATRNL1, HMGN1, DRC2, DIS3L, PPP1R36, AP4E1,
SNORA50C, RAB11FIP2, GGT1, DERL2, PCMTD1, ANKRD16, SLC10A3, FCHSD1, GLE1, SRFBP1, FRA10AC1, TMEM50A, ARFGAP3, MIR4738, FAM217B, LINC00467, ENTR1, ZNF446, SIRPB1, RAP1GAP, S100PBP, PDK3, XRCC4, N4BP2L1, CENPBD1P,
MBLAC2, SMYD4, ANXA1, PCNX2, CCDC180, ATP13A4, MIR611, YJU2, DPYSL4, SYBU, TSPAN19, PAXX, STRAP, COPS8, ADAM11, NOP14, TMEM61, GSC, PCED1A, UNC50, ZSWIM6, ISOC2, CIAO1, NPLOC4, INTS4,
FOLH1, TUT4, PARP2, IRS4, CSRNP3, EXOSC5, STAM2, CYP46A1, GHITM, FAM86C1P, KANK1, ISG20L2, TACR1, TRAIP, CD177, ILDR2, RPS6KA2, DSCC1, MDFI, CDCA7, UCP1, PM20D2, INO80E, ING2, GBP1P1,
MIR2682, SLC6A1, ERCC6L2-AS1, DYRK3, UBE2G2, BDNF-AS, MTCL3, BPHL, PDE1C, CARD8-AS1, GPATCH4, TMED8, ZNF461, FLJ22184, MIB1, SLC38A9, UBR7, CENPK, FGF1, ZXDB, PRKCB, P2RY12, LOC100499484, FKBP10, BBS1,
CHSY1, ERMAP, COL21A1, TRHDE, PPIC, ASNS, ING3, TFAM, ADPGK, MIR145, TMEM52, PP12613, NOTO, DHFR, EMC2, CEP192, MRPS27, FOXO4, LOC339807, WDR72, DNAJC8, ARHGAP5, LRRN2, SMYD3, TIMM23,
CD8A, COA6, FBXO47, CYB5R2, EFHC1, LMBR1, INPPL1, TMEM232, PRR5-ARHGAP8, SCAMP4, TYMS, STMN3, HNF4A, ADAM9, RTF1, COX19, NPL, MCFD2, TMEM203, CCDC81, PIP5KL1, ZFAND4, MGAT2, FEN1, CBLC,
CILP2, SNAP91, HDX, CCDC63, THOC1, CCDC83, TBL3, TMED1, XPO4, KPNA2, TMEM163, RGS5, NPFFR1, SUPT16H, SMIM29, PRSS12, ERCC5, MRPL27, SLC25A18, ZCCHC8, TMEM229A, IFT20, KRAS, LOC100507462, SH3GL3,
EMC7, TRIM71, IL27RA, PIGA, COG8, TMEM219, MED11, ZNF548, C6orf118, MIR648, FERRY3, SREBF2, HMG20B, NKAIN1, MEX3B, ASCL1, HELLS, IQCB1, ATXN7, ADRA1D, KDM8, ACAD8, KDM2A, PRDM8, ZFYVE19,
CEP44, DET1, PXMP2, UTP20, VPS29, CCDC185, POLR3G, LIN7B, ASAH2B, FAIM2, DUSP11, CLGN, PPM1G, KCNH7, ZNF204P, NDUFA12, ZNF561, CIMIP6, KIAA1143, OXLD1, USP36, ANKRD39, NDUFA10, LRRC31, UBA6,
ATP9A, TYK2, DYNLT2, NUDT14, JRKL, PSMB1, MYCBP2, HTRA4, ALG1, IFT74, HIGD2B, RNF40, ARL6, KCTD18, HMGCS1, RGN, CENPF, DDO, FAM161B, NXPH2, TIGD6, PRSS27, INTS9, ZFPM2, CCZ1B,
RIBC2, CACUL1, ME2, BAALC, RMDN3, SLC35B4, GADL1, NEGR1, ZNF664-RFLNA, UCHL5, METTL2B, EP400, FANCE, NLRX1, FAM86DP, UVSSA, RRP15, PDF, CASKIN1, MSANTD2, PEX13, DZANK1, FAH, PRDX6, LOC283683,
SNX14, VPS37A, COX7A2, C9orf163, SDR39U1, NDC1, ADAR, SAMD12, CRYBG2, CHD5, FSAF1, DIRAS2, ARSK, TMEM50B, ALG10B, MTCH2, ACAD9, LGALS1, ZNF564, ALAS1, PAK6-AS1, SPG11, DYNLRB1, ANKRD18B, HMBOX1,
RNASEL, ASH2L, APEX1, CST6, ACTR3C, VMA22, CORO1B, TMEM106B, MALSU1, GNL3L, CRELD1, RBBP5, SDSL, KLHDC1, TRIM61, ANKRD37, USP42, FAM201A, LPGAT1, TIMCC, SAXO2, MFSD11, CMC4, GAS2, ODR4,
HELZ2, SLC35A5, SMAGP, ASB8, LOC100270746, RPP25, SOS2, SLC16A10, YIPF3, ARMC6, SEPTIN7P2, RNF169, ZNF273, MRPS9, CFAP161, MIR4466, DNER, TDRP, SNX24, TGIF1, SON, FAM124B, PGAM5, SYNE4, MCF2L2,
AUH, GSS, NEIL3, WASHC3, NT5C3B, ASCC1, SNCB, GSTCD, CBLN1, RNASE4, ARHGAP22, LINC00475, STARD5, FBXO46, GNPDA2, ZNF706, LOC150776, LOC100287944, DNMT3B, SLC19A2, FNBP1L, OXSR1, COL12A1, ZBTB1, OARD1,
CXorf58, CELF2, DYDC2, KCNJ10, LRG1, TTC27, SVIP, GRAMD2A, SPIN2B, ABHD1, PCCB, VPS35L, BLZF1, CCDC59, YRDC, NPC2, FAM86EP, USP34, LOC100288181, MYOM3, MSX2, GRTP1, CMC1, SPSB3, ZNF790,
LIPA, MIR4519, TOB2P1, VPS50, SCML2, SMIM7, VPS41, TROAP, ITGB3BP, BTN2A3P, YWHAH-AS1, TSTD2, IDH3G, FBXO11, PTCHD4, CERS5, PHOSPHO1, ANAPC2, TPD52L2, PRR7, LOC728613, GPATCH2, DESI1, ZNF589, ZNF672,
COMMD2, ISG15, GSTM5, MCIDAS, PTPA, MARK4, PRPF40B, NME5, PAIP2B, TESK2, TMEM185B, DNAH10, P2RX6, KIF20B, RPP25L, DFFB, CAAP1, TRMT11, PYHIN1, NOS1AP, BRCA2, FBXO16, GJC3, ELMOD2, AP3B2,
DDX42, KCTD20, INTS12, CAPN15, DIP2A, ENOX2, SWI5, AURKAIP1, KLHL26, CNOT7, RBM10, BBOF1, SEC23A, TUBGCP4, ITGB1BP1, CFAP90, COX20, DTWD2, C19orf48P, LYSET, SCGB1A1, FAM149A, C6orf62, ATRIP, ATP6V0A1,
THOC3, CYP2J2, RGS7, CNTNAP5, TTLL1, FBXL9P, DLGAP5, MTHFSD, DROSHA, PGBD4, PHF19, RASL12, CLBA1, VPS54, COMMD10, IRAK1, ST6GALNAC4, IFT22, LNPEP, SKIC3, ERI3, TRPC1, F10, BDKRB1, NPR2,
CNOT9, ADSS1, RAD9B, SF3B3, ZNF169, GUSBP4, BBS12, RANBP3L, SORCS3, MPC1, CFAP20DC, ZNF804A, HECTD4, LOXL4, ZNF835, TIMM17B, RPUSD1, ZBTB8B, MANEAL, MED7, THAP2, GRIN2A, TBC1D7, TBC1D16, DCDC1,
POLR3K, SRSF9, ERBIN, LINC00511, TBCK, BLOC1S5, CTC1, ZC3H12C, ARHGEF7, DIPK1C, GALK2, SOWAHB, CDADC1, WFDC3, DNPEP, RAB11FIP4, WDR7, CARD19, C14orf39, PCOLCE2, INTS15, VSTM2A, TFF3, FNIP2, DOLPP1,
SCN8A, MUC5B, SGSM1, FBLL1, GLRB, TAF1A, RBP4, ZNHIT6, CDC40, LACC1, SESTD1, CHST14, MIR365A, PNKP, NPY5R, MFN2, VTI1A, DENND5A, SMU1, PRMT2IP, SHFL, CFAP95, FAM171A2, POM121, CFAP69,
DSN1, TTC4, NEMP2, PRF1, DCAF4, IL6ST, ATP6AP2, CFL1P1, SAYSD1, PDE1A, PAQR9, NUP210, GTSE1-DT, SH3RF3, LOC286189, SLF1, CRIP3, TMEM167A, NPPC, PTN, CBFA2T2, GIT1, RASL10B, UGT1A8, RDH13,
MATN3, PTGER1, CPNE4, USP18, FMC1, WDR86, TTC13, PLAU, TOR3A, PSMD3, EOMES, CWF19L1, PHF10, TUBD1, CMTR1, RRN3, ZNF75D, AP3S2, TCEAL2, RANBP6, KCTD14, MYH7B, RAC3, CEP162, CCDC13,
BCL2L12, GINS4, SMARCC2, RABL2B, SLC5A7, MIR210, CDK11A, CPNE8, GALNTL6, GTF2H3, ZNF621, PRTG, DNAAF6, LRFN2, ATG4C, ATOX1, RPL29, CENPO, LIN7A, RNF20, TRAPPC8, ECI1, ZNF622, IRAG1-AS1, SRP72,
EFNA5, POPDC3, PALS2, ADAT2, DOC2A, ERCC6, GLMN, AK4, EMSY, ROGDI, KHDC1, PER3, POP7, EMCN, PREX2, EPB41L4A, VPS35, IQSEC2, STRN3, NLRC3, HBQ1, C8orf58, EIF5, TLR10, KIF17,
CFAP221, GSTZ1, ZNF576, CYGB, FAM229B, RAD51C, PRR18, PTGER2, C5orf63, FAM218A, RANBP1, UPP1, RPL23AP82, MARK1, ANKRD34B, CPNE5, CC2D2B, APRT, MZT1, DNASE1L1, KLHL8, EFCAB7, NUP214, SAMM50, TMEM216,
ARFIP2, PTPRH, ANGEL2, FAM90A1, STAG3L4, ATG4B, COMMD8, CLCC1, ARHGEF2, METTL1, CCNA1, SUV39H2, ERC1, TBCC, SLC35E1, CEP89, ARL6IP1, AHI1-DT, PMS1, ZSCAN21, HAUS2, YBX2, TMEM171, HSPD1, WDR53,
TRAF3IP2-AS1, TRPA1, CDK9, MIR718, USP27X, ACP1, POMGNT2, SP5, CCNK, PDE1B, MRPL12, C2CD3, CCDC159, DONSON, LOC100287846, SPMIP5, DNAJC12, SCAI, RCE1, GUSBP2, LPXN, DLEU1, ZNF440, SDHAF2, TMSB4X,
PIGX, LOC100129518, C6orf141, TMEM250, LDAH, ETF1, NSMAF, SPACA9, NAT9, PPP1R14C, PUF60, TMEM256-PLSCR3, WDR38, DKK1, C2CD4C, RHOA, RAB3C, ACRBP, PRKAA2, SAP30, ZBTB6, EAF2, S100B, KDF1, ZNF875,
OIP5, PRDM15, MTFR2, NOCT, SCAP, YAF2, PDLIM1, BLOC1S5-TXNDC5, DNAJC27-AS1, THYN1, HSPB6, IMMP1L, ZNF607, ZMAT4, TMEM67, WDR20, ZC3H10, CHSY3, ADA, NRIP3, GTPBP10, G0S2, CHTF8, SMC1A, DNAAF11,
RAPGEF2, ALX1, LCORL, ARMCX2, PNO1, MTMR8, CFAP45, SRPK3, GEN1, NDUFS3, ANKRD35, ABLIM2, RALBP1, SPATA7, POLD2, RAPGEF4, SNRPC, CHD6, ORC6, TPRG1L, KRT10-AS1, IPPK, EXD3, ZBTB47, BLMH,
LRRC19, SPDL1, DPP7, POMZP3, ZNF619, MPP3, AKAP11, FADS6, CHM, MIR4708, CCT6A2P, NCDN, TUFM, ESS2, ZNF252P-AS1, APLP2, ZNF232, ARMH1, PIGP, FBXO22, C11orf71, GKAP1, GIPC1, FLACC1, KBTBD2,
MIPEP, SNX6, BCAN, HTT-AS, IRAK2, TUBBP5, AK2, TENT5D, CYB5R5, RRAGD, PLA2R1, NAP1L5, FOXP2, GAS2L2, LOC100288846, CLEC2L, MIR4787, SNORD54, CCDC169-SOHLH2, ZNF620, BRD8, RBBP8, SLC16A9, ZDHHC3, MTMR2,
EEF1B2, OCIAD2, ANXA5, TRAPPC5, SMARCA4, HIBADH, TRIP13, LOC389765, PSRC1, NALCN, EPS8L3, MIR3666, MAN2B2, TOMM70, PITX1, FIGNL1, SNORD59A, FAM76A, IGSF9, CENPL, ANKRD20A5P, MIR2276, CHST6, RNF25, RAB4B,
SELENOI, RPL9, MIR1204, MIR497, KDSR, RPS12, ZFP14, TRNAU1AP, ZBED8L, MICAL1, HDAC3, TMEM158, COPS2, SEMA5B, KIF13B, TRIM17, ACYP2, A2M, CHMP1B, PIK3R5, TRAPPC11, ST8SIA6, N4BP2, ESR2, PIGH,
SLC6A4, TMCC1, PLEKHG1, NEK5, CORO2B, EFNA4, SAV1, UBAC2, URGCP, SLC49A3, PMM2, LGR5, ZSCAN2, TEKT2, PSAT1, RPL23AP7, TICRR, ANKRD36, FCSK, ABHD17B, ASXL2, TMCO4, NFRKB, GOLGB1, VPS18,
PMS2P5, SLAIN1, DHRS12, TKFC, P2RY2, MDGA2, JMJD1C, RPN2, GRK4, STXBP4, RAP1GAP2, ZNF354B, GPR63, CYP39A1, ARHGAP19, ZNF319, GPATCH3, USP37, ALPL, PYGL, LGMN, NPTX1, USP48, MRPL18, CTDSPL,
SPEF2, TANGO6, RHPN1-AS1, FLAD1, CADPS2, RPAIN, RFX5, MICU2, BMS1, KIF24, ELOF1, SSBP1, FDXACB1, CXCL1, SMNDC1, POSTN, ERVK13-1, LOC100268168, TPK1, LHFPL1, C1D, ANKRD36B, LOC647323, RSL1D1, SLC16A6,
ERP44, AIFM1, ACY3, ATP10D, LINS1, NAA25, ZMYM5, KBTBD4, TVP23B, IFIH1, MT2A, PRORP, MTX1, FAM3A, ERG28, MTREX, SPICE1, CYP4X1, ZNF37A, FTCDNL1, PCDHB3, EXOC7, CA11, FAM149B1, ABRAXAS1,
MAX, ASPHD2, STRADA, NINL, EPHA1, TMEM240, GLP1R, GINM1, SDC3, PLXNA4, NADSYN1, PGAP1, TJP2, GPKOW, TMEM147, PDE4B, ZNF630, ZNF485, ZNF830, RWDD3, LRRFIP1, MIS18A, SMAD3, CLP1, HYI,
MRTFA, SACK1B, ZNF480, TMEM160, POLD3, APOBEC3G, SMG7-AS1, CCNDBP1, USP15, NUP50, CXADR, ERCC2, ALKBH6, SNRNP48, PITPNM1, RPA1, PUM3, TCEANC, SNRNP35, LOC100289230, COMMD7, ZNF239, LVRN, BABAM2, RABL2A,
PSMB2, ALG8, NR2C2, MCPH1, MOSPD1, PIGU, SLC7A3, MIER3, HTATSF1, CDKN2B, ZFP64, DOCK9, ZFYVE21, HNRNPA1L2, TMEM196, MIMS1, RPL26L1, GON7, MIR210HG, RIIAD1, NEK2, TRPV4, SPIN1, SCYL1, TFPT,
LOC100288842, PUS10, TIMELESS, DTL, SUCLA2, CXCL5, TCF15, AMDHD1, TMEM220, UPK3A, CDT1, PRRG1, TBC1D8B, FBXO17, ZDHHC7, OSR2, ENY2, POLR2J3, GPR55, CREB3L4, CHST9, NUDT7, CCNF, THOC7, CASP5,
OTUD6B, TREML2, PPWD1, EFHD1, COPA, PLCB1, KATNB1, CNIH3, YME1L1, WAPL, SETBP1, CNPY1, TTLL6, SFXN2, FAS-AS1, ERBB2, CENPA, COG1, CDC25C, POLL, DOK5, SNORD58B, RIC1, ZNF670-ZNF695, C15orf40,
COG4, LYPD6B, PPP6R2, SPAG17, SHISA2, AFDN, IFT81, PATL1, GSTP1, FCF1, SIRT5, SEZ6L, MAP2K5, NDUFA13, WASF2, COMMD9, SPTY2D1, CIART, FREM3, MGC2889, ACTC1, TPMT, SLC4A1AP, UNC13D, RAB2B,
VAV2, MAMSTR, SWAP70, PCBP1, KRTCAP3, TSLIG1, NQO1, S1PR5, MIR31HG, PCYT1A, SSR4, L3MBTL1, C22orf23, KPNB1, PPIL4, PENK, CA5B, EIF3J, CYB5B, GALC, ZNF783, MIR34B, NOP16, LOC257396, ANKRD29,
GRM8, RBM34, CDIPT, SPC25, CA13, TTI2, M6PR, BICRAL, KPTN, FANCC, OGFOD1, MIR4754, NOC2L, CFLAR-AS1, BRINP2, KMT5C, PGM5P2, DNAAF4-CCPG1, SRM, ZNF579, CMSS1, LOC100507250, OSBPL1A, ZNF596, BSN-DT,
RAP2C, DTD2, ASH1L, DNAJC3, ATXN7L1, LOC648987, DDX23, TTLL5, GINS3, RNF32-DT, IBTK, NPFFR2, NAP1L6P, NAA38, CCDC144BP, MIR596, CDYL2, CLDN1, SLC9B1, NDST4, TRMT13, SFXN4, MPI, NCOA7, SLC71A2,
IFT54, SOX2, CISD2, RBM23, ZBTB49, STAMBP, ADPRH, CALR3, NEUROG1, DRC5, IL2RA, GAS2L3, HS6ST3, TMC5, BCO1, PSD3, FGF12, DYNLRB2, HAVCR2, TMEM117, WDFY3, S100A16, USP53, SNORD26, METTL16,
SNORD61, GPAM, METTL18, TMEM267, RAB4B-EGLN2, INTS5, MGAT5, KIRREL2, MIR4783, TMEM9B, H2BC18, PORCN, CACNB4, GPALPP1, SBSPON, MYOM2, KXD1, SEPTIN1, SLC35D4, WDFY4, EFCAB10, MRPL24, ARHGAP11A, RPL39L, PPHLN1,
RPL15, MRPL45P2, CYBC1, RASSF8, CRYAB, TRIM67, JAKMIP2, CDIP1, KIF27, RPS6KB1, AUTS2, DYDC1, GREB1L, SLC25A16, DERL3, C3orf18, STAR, RRP7BP, RBM7, CLXN, LOC728739, MRPL46, RUNDC3A, ZNF79, DTX3,
ATP1A1-AS1, PPARA, ZNF829, RIDA, RRP7A, KIF14, CBY1, QSER1, ZDHHC12, ENPP4, LXN, IPMK, TLR2, ANKLE2, TRAF7, TAX1BP3, RUNDC1, STAG3L3, TIAM1, HAUS3, SCD5, RHCG, GNS, LINGO1, ERGIC2,
CDC26, TMEM45A, KCTD10, TM6SF2, MED30, URB1-DT, EIF2B2, DNAAF10, BRD9, HMGXB4, PARS2, IL13RA1, EXT2, MTAP, HYKK, MPHOSPH10, TAB3, TRIM62, GARNL3, SUCO, ZNG1E, GANAB, SOX21, ZSCAN30, C1QTNF2,
BZW2, INAFM1, NWD1, H2BC17, HP1BP3, ZNF823, TRMT1L, DLX3, CSF2RB, CCDC126, LOC100506083, GFOD2, C18orf54, UBN2, ZNF428, CNTNAP2, TFB1M, WNT9B, LARS1, SIKE1, ANKS3, TAF2, CNST, ZP3, ZNF678,
KMT5A, RIC8A, POLDIP2, GUCY1A2, ZNF749, BLTP2, DHDH, MIR4665, CREB1, CACTIN, PNPT1, TSC22D3, STPG1, NECAB1, CDH11, KCTD5, SNORD1C, ZNF17, IFT122, GCC1, GFUS, DHCR7, AK8, SKA1, SCLY,
CENPC, CKAP2, MIR623, KCNJ3, SLC27A6, ZNF615, LOC442497, NUP188, CA3, SNORA24, SULT1A2, ATG12, SLC25A51, GMPR, MICAL3, POLR1H, MIR330, PYCR1, RNLS, LOC283922, ZNF468, RPPH1, NT5C, ALDH9A1, POC1A,
C12orf60, CCDC163, MEGF11, SLC25A28, ARL5C, SIL1, MIR4497, ERCC4, TRMT6, SARM1, WDR59, CD99P1, UQCRC2, DNTTIP2, MYO1D, MVD, RPS27L, ODF2, DPM1, PNPLA3, ING4, ELFN2, SF3B5, EDNRA, SCCPDH,
NIN, CCDC171, SLC24A3, CAMSAP3, BANF1, SLC9A7, NCAPG2, ANKEF1, ZNF484, INTS8, PMEL, CBX2, EPB41L5, VPS4B, RGS7BP, PHC1, CHAD, CS, ARFIP1, DNAJC28, PODNL1, NUP107, C5orf15, CFAP300, FAM135A,
VKORC1L1, PGLS, RAB27A, OSBP2, NEU1, TEX10, CDKL5, ZNF99, ZNF696, MAP3K9, RPL35A, SYNRG, RPL28, DOCK8-AS1, ZNF702P, CIDECP1, EEF1AKMT3, ATP5MC3, CCDC169, GPR75, HERC3, SLBP, SLC10A5, ZC3H15, PSMD4,
FIGLA, SOD2, LPAR3, TSR3, LOC100130298, RFXANK, DPH3, MPV17, MED19, BAD, PLPPR4, RLN2, PLEKHA1, DNAH7, ZNF83, CDK19, LRRC8B, SUGT1, TTBK2, KCNK12, CCKBR, LIMS2, MAPK8IP2, SORD, DNAH8,
ACTR10, NUDCD1, KIAA0319L, FLT4, LOC100288069, TVP23C-CDRT4, RRAS, ORC5, ADORA2A-AS1, CENPV, NUDT13, MED23, ADH1B, PEPD, DNAH11, EPRS1, RDM1, PSME4, MIR4278, SPOCK3, TRIM21, CEP72, PCDHB11, PPCS, FARS2,
PIGQ, INTS2, DDIT3, C16orf46, PCBD2, FADS3, ZFTA, MINAR1, SLC35A1, OPA1, PPAT, MEF2B, NMU, SPPL2A, WDR89, SNORD46, IGFBP1, GADD45A, PAX2, MCC, OBI1, HSD17B14, WDR37, EDF1, CHN1,
SMARCD3, POFUT3, FHIP1B, ZNF785, RPL36AL, CABYR, SCG3, ZNF71, CCDC178, PCSK4, H2AC20, SYCP2L, CPSF4, TSN, LINC00339, ARSA, CD24, LIN9, PDGFD, PTPDC1, GPR12, MIR203B, TEAD2, LRRN4CL, EBI3,
TBC1D1, NIFK, DDX20, SLC6A9, MIR4479, EFTUD2, ZNF815P, SUSD1, NSMCE1, ABCD4, AHCYL2, NUF2, VSTM2L, S1PR4, NUDT3, ZSWIM5, TPTEP1, SDHAF4, ARHGEF10, METTL2A, PSME3IP1, URB1, GPR83, NADK, PCLAF,
RPL26, ST3GAL3, C5orf22, ISOC1, STK11IP, RIMS1, DARS2, CKAP2L, MYLK, UBAC2-AS1, BBS5, KTN1, NENF, LIN7C, MARCHF4, LIAS, TANK, MED4, COA4, EGFEM1P, ACADSB, SCUBE2, ZCCHC17, EIF6, CEP126,
BRWD1, CCDC110, BMPER, CXCL2, LOC642846, FANCF, HPS4, HDAC6, HCRTR1, CREBRF, KHDRBS2, CRELD2, CHCHD5, SLC4A4, SUPT3H, ZNF843, SLC25A5-AS1, DNAJC10, HLCS, PCBP4, PGGHG, DCAF8, GABPA, NSUN5, VSTM5,
AAR2, MREG, TGM2, PIGK, ASB1, CAVIN3, ZNF195, FLCN, SDHB, DNAH9, ATR, MALAT1, ULK4, LOC728024, TEC, ATG4A, UBXN8, SMG8, TCF24, KLHL5, PRPS1, UFL1, WDR45, MGC45800, PTK2,
NUSAP1, MSANTD4, ZNF727, LPAR4, SOX5, ALDH5A1, INSYN2B, DYNC2I2, TONSL, PEAK3, UNC5A, G3BP2, TMEM161A, WBP2, TPRKB, SLC26A5, NIPSNAP1, ZNF670, PRDX4, MIR2110, RPAP2, CGGBP1, PTPN22, P3H3, SMIM19,
PIANP, NEK4, NFS1, NUB1, SF3B6, VCF2, FAM89B, NFYB, LAYN, KCNH8, ASCC2, GAS5, TIGD4, PDHA1, UBE4A, TPST2, TFDP2, RPF2, CD99L2, IL34, MIXL1, SNORA7A, ABCA17P, CCDC6, DMAC2L,
HGD, GLYATL1, STAT4, C1orf210, PCID2, DUSP4, RNF181, CENPE, JAZF1-AS1, SMARCD1, GSTO2, ZNF768, ZNF566, INPP5F, INIP, PPP1R3D, DCXR, ZDHHC16, RABGGTA, CALB2, HMGB2, RPL4, SNAP29, TBXT, KRT222,
MAPRE3, ZNF763, FRMD3, POLA2, JAK1, COPG2, CHTF18, C1RL, EIF4E1B, LOC344967, JPH1, KCNT2, KHDRBS3, SPHK1, NUDT6, HEBP1, LOC100134868, RCBTB1, CHCHD3, GABRG1, POLH, VGLL2, CDCA5, DPY19L2, DNAJC30,
DNAJC17, PGPEP1, ZFP41, TMEM183A, HELZ, MATR3, TNFRSF10A, LARP1B, HEY2, ADCK5, FERMT3, GBP2, TLCD4-RWDD3, MZT2A, MED18, FLI1, PTRH2, GNAL, GNB1L, KIF20A, PLK5, SLC25A24, CCNP, FYN, KCNIP4,
EGFLAM, UBE3B, ACVR1, AARSD1, PIMREG, RND1, KCNG3, ATG13, MRPS11, KLHL38, ANKRA2, IZUMO1, BCAR3, FSIP1, MTHFD2L, SLC35F1, LGALS8-AS1, DNAI2, SPATA18, PF4, STRN, RNF139, TCF12, DELE1, TCEAL5,
SLC39A3, SPAG7, MEAF6, DDX60, KIAA1549, ZNF664, IFT88, SLC35B3, ZNF572, DOLK, FBXL18

Gene set: H3K4me3_Rectal Smooth Muscle
